Gene set: passenger
Species: Homo sapiens
Database: Harmonizome dataset GeneRIF Biological Term Annotations
Set type: biological term
Association: gene-biological term associations from literature-supported statements describing functions of genes
Measurement: association by literature curation

Genes (33):
- AGO2 (argonaute RISC catalytic component 2)
- AGO3 (argonaute RISC catalytic component 3)
- ALK (ALK receptor tyrosine kinase)
- APC (APC regulator of Wnt signaling pathway)
- AURKB (aurora kinase B)
- AURKC (aurora kinase C)
- BIRC5 (baculoviral IAP repeat containing 5)
- BUB1 (BUB1 mitotic checkpoint serine/threonine kinase)
- CBX5 (chromobox 5)
- CDCA8 (cell division cycle associated 8)
- CDK1 (cyclin dependent kinase 1)
- CENPA (centromere protein A)
- CENPC (centromere protein C)
- ENO1 (enolase 1)
- ENO2 (enolase 2)
- FN1 (fibronectin 1)
- HASPIN (histone H3 associated protein kinase)
- INCENP (inner centromere protein)
- KIF20A (kinesin family member 20A)
- KMT2E (lysine methyltransferase 2E (inactive))
- MIR146A (microRNA 146a)
- MIR17 (microRNA 17)
- MIRLET7A3 (microRNA let-7a-3)
- MOB1A (MOB kinase activator 1A)
- NUP107 (nucleoporin 107)
- NUP160 (nucleoporin 160)
- PDGFRA (platelet derived growth factor receptor alpha)
- RET (ret proto-oncogene)
- RUNX1T1 (RUNX1 partner transcriptional co-repressor 1)
- SGO1 (shugoshin 1)
- TP53 (tumor protein p53)
- TSN (translin)
- TSNAX (translin associated factor X)
